Organism: Homo sapiens
Source: miEAA, NPInter mature

microRNAs (1):
hsa-miR-106a-3p

microRNA set: SNORD57
